Organism: Rattus norvegicus
Source: Alliance of Genome Resources disease annotations
Evidence codes: IEA electronic annotation

Associated genes (3):
- Obsl1 (obscurin like cytoskeletal adaptor 1): implicated via orthology, IEA based on OBSL1 (Hsa)
- Cul7 (cullin 7): implicated via orthology, IEA based on CUL7 (Hsa)
- Ccdc8 (coiled-coil domain containing 8 subunit of 3M complex): implicated via orthology, IEA based on CCDC8 (Hsa)

Disease: 3-M syndrome
A syndrome characterized by dwarfism, facial dysmorphia and skeletal abnormalities.
Identifier: DOID:0060241
Synonyms: 3M syndrome; dolichospondylic dysplasia; Gloomy Face Syndrome; Le Merrer syndrome; Miller-McKusick-Malvaux syndrome; Miller-McKusick-Malvaux-Syndrome (3M Syndrome)
Parent terms: is a autosomal recessive disease; is a syndrome; is a Muscle Hypotonia; is a Dwarfism
